# regulation of chemotaxis

Organism: Xenopus tropicalis
Source: Gene Ontology annotations
Aspect: biological process
Evidence codes: IEA electronic annotation

Any process that modulates the frequency, rate or extent of the directed movement of a motile cell or organism in response to a specific chemical concentration gradient.

Genes annotated directly (1):
- plxna4 (plexin A4): acts upstream of or within, IEA

Further genes annotated to more specific terms (13):
- mtus1 (microtubule associated scaffold protein 1)
- cmklr1 (chemerin chemokine-like receptor 1)
- akirin1 (akirin 1)
- LOC116411653 (retinoic acid receptor responder protein 2-like)
- vegfa (vascular endothelial growth factor A)
- stk39 (serine/threonine kinase 39)
- vegfb (vascular endothelial growth factor B)
- ccr2 (chemokine (C-C motif) receptor 2)
- oxsr1 (oxidative stress responsive kinase 1)
- vegfd (vascular endothelial growth factor D)
- rarres2 (retinoic acid receptor responder (tazarotene induced) 2)
- il16 (interleukin 16)
- camk1d (calcium/calmodulin dependent protein kinase ID)

Identifier: GO:0050920
Parent terms: is a regulation of response to external stimulus; is a regulation of locomotion
Regulates: regulates chemotaxis
Child terms with annotated genes: regulation of leukocyte chemotaxis (10); positive regulation of chemotaxis (11); regulation of positive chemotaxis (4)
